Rucervus eldii: curated Gene Ontology annotations
Source: UniProt-GOA
Evidence codes: ISS sequence or structural similarity

mitochondrial inner membrane (cellular component, GO:0005743)
- MT-CYB (Cytochrome b): located in, ISS
